GO term: nucleoside transmembrane transport
Species: Candida dubliniensis CD36
Database: Gene Ontology annotations
Description: The directed movement of nucleoside across a membrane.
Identifier: GO:1901642
Synonyms: nucleoside membrane transport
Parent terms: is a nucleoside transport; is a transmembrane transport
Aspect: biological process
Evidence codes: IEA electronic annotation

Genes annotated directly (2):
- CNT (Cntp): acts upstream of or within, IEA
- CD36_40730 (nucleoside transmembrane transporter): acts upstream of or within, IEA
